Organism: Homo sapiens
Source: ChEA3 tissue library, other lower GI
Content: genes co-expressed with the factor in samples of this tissue

Co-expressed genes (300):
NFIB BARD1 PCDH7 SORBS2 ZNF652 DLG2 CENPF PLCB1 ATAD2 CDC5L MPPED2 HELLS NEK1 CCDC171 PHF14 KHDRBS3 CEP78 SCAPER NAALADL2 FRAS1 IKZF2 RANBP17 TSHZ2 TDP1 CLMN
CEP295 TTC21B PLCH1 PHIP MAP2K6 HNRNPR LIMCH1 MAN1A2 ANK3 RPL17P19 MPHOSPH9 PCLO BLM FSBP HYDIN CENPC CEP350 SMC2 FAM111B BPTF OPHN1 CHD6 NUP155 OFD1 TNRC6B
DNAH11 ZNF551 CNTRL FANCD2 WDR74 TMCC1 BRCA2 TBC1D32 ANKRD36 KIAA1143 CSMD1 TET1 METAP1 STXBP6 CSRP2 DUTP2 KDM5A POLQ CEP57L1 NME7 ENAH ZNF714 SQLE RP11-330C7.3 SLF1
NT5DC3 RNF11P2 ADGRL3 ASPM CMYA5 LRRTM3 PPFIBP1 SPICE1 RP1-106C24.1 RP11-52I18.1 FOXO3 SPEF2 SSBP2 ZFP14 DNAH6 FGF13 CTNNA2 CNTLN TTF2 GRHL2 BAZ2B MAB21L3 ZNF264 RP11-536C10.3 ANKRD26
EBLN2 ADGRV1 H1-3 SLAIN1 ZC3H11D STRBP EPB41L2 ZNF451 ZNF611 BRCA1 KIF20B VPS8 UNC5C KYNU DNAH14 CDCA2 KCNMB2 ZNF268 COA1 RTTN TRIM13 STOX2 ABCA12 CCDC138 TAS2R19
RO60 ACP6 SGCD HEY2 AGO3 PKHD1L1 ARHGAP15 KIF15 ARMC3 LIFR CHD7 FSIP2 RP11-744O11.2 RNASEH2B RAD54B ZNF121 MTRNR2L11 STMN1 ANKRD36C QTMAN FARSB ROBO2 L3MBTL4 RPL7L1P2 ATAD5
PRORP CEP97 XRCC2 RPL21P109 CDC25A ZNF91 TOP2A RARB ZNF562 ZNF100 CBX5 ALMS1 PPP1R9A SHPRH MIS18BP1 WDFY2 NUSAP1 RPAP2 CENPE MLH3 PRR11 USP9X REPS2 SOX17 ZNF772
NAP1L4P3 SUDS3 FBXO21 TXNDC16 CFAP69 MTRNR2L12 MTRNR2L1 TRIM59 FRK SMAD9 MMS22L FRYL TAS2R64P BOD1L1 TOGARAM1 TDRD3 FANCI UGGT2 DENND2C BAG5 TPR CCDC30 WNK3 RP11-428I12.1 POLA1
FAM120B INTU CNOT2 CFL1P7 FAM169A RTKN2 RABGAP1L GGTA1P RP11-797J4.1 SLITRK6 MERTK PTPN4 RPL17P25 AP002962.1 ST8SIA1 KNL1 HS6ST3 ZGRF1 RIF1 POMK SUB1 AC004381.6 ALG11 CLSPN BMPR1B
RP11-311B14.1 HACD3 CTD-2265D6.2 CEP192 ZNF93 RP11-191H23.1 AKAP9 VEPH1 ATG12P2 MTND6P32 MTARC1 TAS2R31 CDK1 BCAP29 SCLT1 GJB6 GOLGB1 ELP3 TRIM24 SETBP1 DHFR SIAH3 SLF2 ZNF354B ZNF626
PCM1 NOPCHAP1 KIAA0586 PIBF1 CNTNAP2 MTRNR2L8 GSTCD AC104651.3 MIPOL1 RBMS3 HSPD1P11 MGA RP11-1264N5.1 RBMX RP11-639F1.3 ZNF292 SCD5 ASTN2 MTRNR2L6 ZNF880 ADGRB3 N4BP2 ST3GAL6 ZNF528 INTS6
ROS1 RP11-5N19.3 AC010975.2 TET2 FAM228B MYO3A LRRN3 SEMA3D CTD-2566J3.2 RP11-287J9.1 CPLANE1 BBX PDE5A NDC80 ZBTB37 POC1B BRD7 PPHLN1 THEM4 RP11-673D15.7 HMGN5 SLC26A4 CEP128 DNAH3 BTAF1

Transcription factor: NFIA (nuclear factor I A)
